Disease: clear cell adenocarcinoma
Species: Xenopus tropicalis
Database: Alliance of Genome Resources disease annotations
Description: An adenocarcinoma that derives from epithelial cells which have clear cytoplasm.
Identifier: DOID:4468
Synonyms: clear cell adenocarcinomas; malignant mesonephroma; mesonephric adenocarcinoma; mesonephroid clear cell carcinoma; water-clear cell adenocarcinoma; water-clear cell carcinoma
Parent terms: is a adenocarcinoma; is a Mesonephroma
Evidence codes: IEA electronic annotation

Associated genes (2):
- cbx7 (chromobox 7): marker via orthology, IEA based on CBX7 (Hsa)
- daxx (death-associated protein 6): marker via orthology, IEA based on DAXX (Hsa)
